# glomangioma

Organism: Homo sapiens
Source: Harmonizome dataset DISEASES Text-mining Gene-Disease Association Evidence Scores
Set type: disease
Association: gene-disease associations from automated text-mining of biomedical literature
Measurement: association by text-mining

Genes (15):
GLMN SKP1 SDC2 FLNA TRPV1 CD34 NT5E TAP1 PDPN SLC2A1 MB FGF2 TAC1 CD44 ENO2
